prednisone
Homo sapiens, DSigDB

Evidence: approved drug, ChEMBL activity

Targets (6):
- CYP1A2 (cytochrome P450 family 1 subfamily A member 2)
- CYP2C9 (cytochrome P450 family 2 subfamily C member 9)
- CYP2D6 (cytochrome P450 family 2 subfamily D member 6 (gene/pseudogene))
- CYP3A4 (cytochrome P450 family 3 subfamily A member 4)
- HSD17B10 (hydroxysteroid 17-beta dehydrogenase 10): Potency 15848.9 nM
- NR3C1 (nuclear receptor subfamily 3 group C member 1): Potency 17782.8 nM
